episodic kinesigenic dyskinesia 3
Rattus norvegicus, Alliance of Genome Resources disease annotations

A dystonia characterized by dystonia, chorea, athetosis, and other hyperkinetic movements that has material basis in heterozygous mutation in the TMEM151A gene on chromosome 11q13.

Identifier: DOID:0060944
Synonyms: EKD3; TMEM151A-RELATED CONDITION
Parent terms: is a autosomal dominant disease; is a dystonia
Evidence codes: IEA electronic annotation

Associated genes (1):
- Tmem151a (transmembrane protein 151A): implicated via orthology, IEA based on TMEM151A (Hsa)
